Organism: Homo sapiens
Source: Rat Genome Database Pathway Ontology annotations
Evidence codes: IEA electronic annotation; IMP mutant phenotype; TAS traceable author statement

Genes annotated directly (28):
- ACTL6A (actin like 6A): TAS PMID:23355908
- AKT2 (AKT serine/threonine kinase 2): TAS PMID:19506583; IEA from KEGG
- ARID1A (AT-rich interaction domain 1A): TAS PMID:23355908
- ARID1B (AT-rich interaction domain 1B): TAS PMID:23355908
- BOC (BOC cell adhesion associated, oncogene regulated): TAS PMID:18772397
- CDKN2A (cyclin dependent kinase inhibitor 2A): IMP PMID:18772397; IEA from KEGG
- EGF (epidermal growth factor): TAS PMID:19506583; IEA from KEGG
- EGFR (epidermal growth factor receptor): TAS PMID:19506583; IEA from KEGG
- GLI1 (GLI family zinc finger 1): TAS PMID:18772397; TAS PMID:21186299
- GLI3 (GLI family zinc finger 3): TAS PMID:18772397
- ILK (integrin linked kinase): IMP PMID:18772397
- ITGA11 (integrin subunit alpha 11): IMP PMID:18772397
- ITGA4 (integrin subunit alpha 4): IMP PMID:18772397
- ITGA9 (integrin subunit alpha 9): IMP PMID:18772397
- KRAS (KRas proto-oncogene, GTPase): IMP PMID:18772397; TAS PMID:19506583; IEA from KEGG
- LRP2 (LDL receptor related protein 2): TAS PMID:18772397
- MET (MET proto-oncogene, receptor tyrosine kinase): TAS PMID:19506583
- PBRM1 (polybromo 1): TAS PMID:23355908
- PTEN (phosphatase and tensin homolog): TAS PMID:19506583
- SHH (sonic hedgehog signaling molecule): TAS PMID:19506583
- SMAD3 (SMAD family member 3): IMP PMID:18772397; IEA from KEGG
- SMAD4 (SMAD family member 4): IMP PMID:18772397; TAS PMID:19506583; IEA from KEGG
- SMARCA4 (SWI/SNF related BAF chromatin remodeling complex subunit ATPase 4): TAS PMID:23355908
- TCF7L2 (transcription factor 7 like 2): IMP PMID:18772397
- TGFA (transforming growth factor alpha): TAS PMID:19506583; IEA from KEGG
- TGFBR2 (transforming growth factor beta receptor 2): IMP PMID:18772397; TAS PMID:19506583; IEA from KEGG
- TP53 (tumor protein p53): IMP PMID:18772397; IEA from KEGG
- WNT9A (Wnt family member 9A): IMP PMID:18772397

Genes annotated directly: IEA from KEGG (60):
MAPK10 PIK3R3 RALBP1 ARAF CCND1 IKBKG RALGDS CHUK ARHGEF6 TGFB1 TGFBR1 ERBB2 STAT1 PIK3R5 PIK3CD PIK3CA BRAF PLD1 BAD AKT1 VEGFB CASP9 MAPK3 MAPK8 RELA
IKBKB CDK6 RAF1 RAC2 MAP2K1 RALA RAC1 STAT3 RB1 E2F3 PGF JAK1 TGFB3 VEGFA BCL2L1 RAD51 RALB PIK3R2 RAC3 PIK3CB VEGFD PIK3CG SMAD2 E2F2 E2F1
TGFB2 CDC42 VEGFC CDK4 PIK3R1 MAPK9 MAPK1 BRCA2 NFKB1 AKT3

Pathway: pancreatic cancer pathway
Pancreatic cancer, a malignant tumor of the pancreas, has both genetic and predisposing factors. Deregulated pathways, such as TGF-B, PI3K-Akt or RAF/MEK/ERK, have been implicated in the development of pancreatic cancer.
Identifier: PW:0000626
Synonyms: malignant neoplasm of pancreas pathway
Parent terms: is a digestive system cancer pathway; is a endocrine gland cancer pathway
